Transcription factor: RFX5 (regulatory factor X5)
Organism: Homo sapiens
Source: UniBind robust binding sites (part 1 of 3)
Method: ChIP-seq peaks with a well-placed motif match, within 1000 bases of a transcription start site; from most of the collection's experiments

Genes with a site, most supported first (8618):
MIB2, AL691432.2, MORN1, RER1, CLIC4, AL353622.2, LINC01778, RLF, KDM4A, ENSG00000284989, NASP, ENSG00000289407, PIK3R3, EPS15, ENSG00000203804, ENSG00000289457, GOLPH3L, RFX5, RFX5-AS1, MR1, RNU5A-8P, LINC02809, RNF187, ENSG00000279306, ZNF672,
CDNF, HSPA14, MSANTD7, DNAJC1, ZFAND4, ZNF365, LOC283045, DDIT4, DDIT4-AS1, GBF1, PDCD4, ENSG00000203497, KCNQ1OT1, TPP1, AC091564.6, CCDC34, ENSG00000255226, TTC9C, HNRNPUL2, HNRNPUL2-BSCL2, AP000769.6, NUMA1, LRRC51, LRTOMT, ARAP1,
CEP164, AP000892.1, PRDM10, PRDM10-DT, TUBA1A, COX14, AC074032.1, SUOX, NEMP1, NXPH4, ENSG00000225422, LINC02420, DYRK2, NUBPL, ENSG00000257155, AF111167.1, ENSG00000289340, TTC8, MARK3, ATOSA, AC068726.1, AC013553.3, AAGAB, IQCH, FDPSP9,
AKAP13, MIR7706, CHD2, MIR3175, TAOK2, TMEM231, AC025287.2, LINC01229, MAFTRR, VPS53, WDR81, MIR22HG, TEKT1, DLG4, B9D1, AC124066.1, PSMD3, WIPF2, DUSP3, MAP3K14, TOB1, TOB1-AS1, YPEL2, LINC01973, NPLOC4,
TSPAN10, FASN, CSNK1D, ENSG00000287737, RAB40B, ENSG00000289945, ESCO1, MAPRE2, MKNK2, EVI5L, PDE4A, CDKN2D, ZNF20, ZNF791, ZNF490, GATAD2A, ZNF429, HAUS5, HAUS5-DT, LINC00665, ZNF790-AS1, DYRK1B, PLD3, LTBP4, SNRPA,
ACTMAP, RAB4B, ENSG00000171570, GRIK5, DEDD2, ZNF526, XRCC1, PINLYP, SULT2B1, LOC105372432, CTU1, LENG1, YWHAQ, EML6, ACTR1B, LOC124900516, PTPN4, SOX12, NRSN2-AS1, LOC101927377, ENSG00000289329, CEBPB, CEBPB-AS1, VPS26C, AP001412.1,
ZNF295-AS1, DIP2A, ENSG00000289421, PDXP-DT, PDXP, CBX6, PARVG, NEK10, AC099535.2, UBP1, CCDC13, IP6K2, CAMKV, IFT57, GOLGB1, ENSG00000288868, RUVBL1, ENSG00000206417, LOC101928893, GSTCD, ENSG00000291201, FBXW7, MIR4453HG, MIR4453, DDX60L,
SLC30A5, HMGCR, AC008897.2, ARRDC3-AS1, DCP2, CEP120, ENSG00000285639, AL353152.2, BTN2A2, ENSG00000290055, ENSG00000224157, HLA-DRA, HLA-DQB1, PSMB8-AS1, PSMB8, PSMB9, HLA-DMB, HLA-DMA, ENSG00000248993, BRD2, AL645941.3, HLA-DOA, HLA-DPA1, PPP2R5D, PPP2R5D-DT,
POLR1C, LRRC73, PNRC1, AMD1, REV3L, TRAF3IP2-AS1, DSE, TSPYL4, TSPYL1, SLC2A12, NUP42, TPST1, RHBDD2, ENSG00000289059, CA13, ENSG00000258256, RCL1, VCP, CKS2, SLC25A25, ZER1, OTUD5, ENSG00000288908, RNU6-722P, TEX11,
ATRX, GLA, HNRNPH2, DNASE1L1, PRKCZ, PRKCZ-DT, LINC02606, ANGPTL7, ENSG00000235084, ENSG00000237301, CEP85, UBXN11, ARID1A, ENSG00000290006, GPR3, SESN2, SNRNP40, ZCCHC17, S100PBP, YARS1, TMEM53, ARMH1, STXBP3, WDR47, PSMA5,
AHCYL1, RBM15, RBM15-AS1, ATP1A1, ENSA, LOC112268239, PRUNE1, MINDY1, TPM3, RGS5, IER5, ENSG00000289589, DHX9, ENSG00000287808, TMEM183A, FLVCR1, FLVCR1-DT, SH3BP5L, MIR3124, MCM10, CISD1, PTEN, ENTPD1, GOT1, GOT1-DT,
SCD, ENSG00000231188, POLL, DPCD, LDB1, MXI1, TAF10, SBF2, ELP4, IMMP1L, CSTF3, CSTF3-DT, CAT, CSTPP1, TMEM138, CYB561A3, CDK2AP2, ENSG00000289343, PPP6R3, CCND1, UCP2, AP003717.4, PCF11, TMEM135, FAM76B,
CEP57, SIK3, AP000936.1, USP2-AS1, USP2, LINC02730, TULP3, AC087239.1, ENSG00000289928, CBX5, ZC3H10, TSPAN31, UBE2N, NEDD1, SLC25A3, ENSG00000290033, FBXW8, HMGB1, AL353648.1, HSPH1, ENSG00000237361, MBNL2, RAP2A, AL442067.3, TM9SF2,
ENSG00000203441, RBM23, ENSG00000237054, AKAP6, RPS29, RN7SL1, FBXO34, FBXO34-AS1, ENSG00000258531, SPATA7, RPS6KA5, ZNF839, SIVA1, FSIP1, LOC105370941, HAUS2, LRRC57, ENSG00000285942, B2M, PATL2, DENND4A, PKM, TSPAN3, PDE8A, TICRR,
ENSG00000272888, ENSG00000288872, SELENOS, RAB40C, HAGH, FAHD1, ENSG00000289222, UBN1, GLYR1, ABAT, HAPSTR1, HYDIN, DHODH, ZFHX3-AS1, LINC01572, LINC02139, RPL13, ENSG00000200084, AC099684.3, PER1, UBB, ALKBH5, PRPSAP2, ENSG00000289213, TRAF4,
ATP6V0A1, PLEKHH3, PPM1D, TCAM1P, TIMP2, CEP295NL, AC100788.1, CBX8, TAF4B, ATP9B, CSNK1G2, ZNF77, HMG20B, TRIP10, GPR108, MIR6791, TYK2, DNM2, MIR638, DNASE2, AC020934.2, MPV17L2, TMEM147, TMEM147-AS1, ZNF574,
ENSG00000289115, CIC, APOE, APOC1P1, FOSB, PNMA8C, DACT3, DACT3-AS1, PPP1R15A, MED25, ZNF473CR, ZNF473-AS1, MYADM, HSPBP1, KMT5C, AC020922.4, ZSCAN5A, TRIM28, RN7SL525P, ID2, ID2-AS1, KCNF1, MAPRE3, THADA, MXD1,
MTHFD2, AC073263.2, LOC102724482, DNAH6, IGKV6D-41, HNRNPA3, AC079305.3, MIR4444-1, TMX4, ENSG00000229766, ASXL1, COMMD7, ENSG00000285382, TP53INP2, MANBAL, DNTTIP1, WFDC3, ZSWIM1, AL157414.2, GNAS, FDPSP6, GART, SON, RSPH1, RSPH1-DT,
NDUFV3, COMT, TXNRD2, ARVCF, TANGO2, SDF2L1, RSPH14, RAB36, CABIN1, PES1, PISD, PICK1, ACO2, TSPO, CRELD1, TOP2B, MIR4442, TCAIM, AC104187.1, CELSR3, ENSG00000228350, DAG1, GNAI2, QTRT2, CCDC191,
FAM86JP, LINC02614, AC092903.2, RPN1, CIDECP2, CLSTN2, RNF7, ENSG00000285558, MLF1, MLF1-DT, PIGG, ZNF721, SLBP, MXD4, TADA2B, CFAP184, SLC30A9, CCNG2, HNRNPDL, MAPK10, PTPN13, SCLT1, C4orf33, CLCN3, HMGB2,
ENSG00000288728, CENPU, RETREG1-AS1, CAPSL, CAPSL-DT, Y_RNA, AC116337.4, CYSTM1, VTRNA1-3, PCDHGC4, DIAPH1, G3BP1, LOC100652758, CREBRF, DDX41, NHP2, ENSG00000289726, BTN3A3, HLA-F, ENSG00000225864, TRIM26, HLA-E, MSH5, CLIC1, MSH5-SAPCD1,
ATF6B, RNF5, AGPAT1, POU3F2, SMPD2, PPIL6, AHI1, AHI1-DT, ZFAND2A, ZFAND2A-DT, CYCS, HIBADH, MTURN, LOC105375216, ENSG00000188185, POLD2, ASL, ENSG00000289177, GTF2IRD1P1, GTF2I, LAMTOR4, ENSG00000288976, ENSG00000228393, ENSG00000239569, AASS,
ENSG00000234418, TNPO3, TPI1P2, ENSG00000273297, CREB3L2, ZNF862, FDFT1, AC069185.1, INTS10, ARMC1, YWHAZ, SYBU, AC083843.2, ENSG00000289405, ZC3H3, RN7SKP175, AC067930.8, STOML2, GADD45G, ENSG00000285907, AOPEP, AL157936.1, PTCH1, CDC14B, ZNF189,
MRPL50, FKBP15, SLC31A1, OLFML2A, TTC16, PTRH1, TOR2A, NAIF1, C9orf78, USP20, AP1S2, SYAP1, PQBP1, TIMM17B, WDR45, TSPYL2, SMC1A, RIBC1, SNX12, ENSG00000223546, BEX3, MAP7D3, ISG15, HES4, ATAD3B,
ATAD3A, TPRG1L, AL513320.1, PLEKHG5, CAMTA1, ENSG00000237436, ERRFI1, AGTRAP, MIIP, FHAD1, ZNF593, C1orf232, STX12, AL020997.2, PUM1, BSDC1, EPHA10, SF3A3, CCDC30, SLC2A1, SLC2A1-DT, PLK3, STIL, NRDC, MAGOH,
MAGOH-DT, DHCR24, ENSG00000233203, AC096536.2, FGGY, HSD52, NFIA, DNAI3, RPL5, CLCC1, LRIF1, AL360270.3, LOC101928718, MAGI3, BCAS2, TENT5C, TENT5C-DT, LIX1L-AS1, RBM8A, ENSG00000280778, ENSG00000289565, ANP32E, RNU2-17P, CIART, ENSG00000289041,
PSMB4, TDRKH, TDRKH-AS1, ILF2, INTS3, SLC39A1, AL162591.2, THBS3-AS1, MIR92B, LAMTOR2, UBQLN4, LMNA, MIR9-1HG, F11R, NUF2, LOC127814295, CREG1, MPC2, DCAF6, ATP1B1, SUCO, ZBTB37, GAS5, SOAT1, SMG7,
SMG7-AS1, RGL1, ARPC5, EDEM3, SWT1, TRMT1L, TMEM9, ENSG00000228288, AC098934.4, ACTG1P25, ENSG00000291234, AL592146.1, LRRN2, EIF2D, CD46, SLC30A1, RRP15, DUSP10, AC092811.1, NUP133, ENSG00000223635, ZBTB18, ENSG00000289055, ENSG00000290683, ZNF692,
ZNF692-DT, WDR37, IDI1, USP6NL, USP6NL-AS1, RSU1, LOC105376435, KIAA1217, MPP7, ENSG00000282996, CREM, AL392046.1, ZNF487, DDX50, KIFBP, TYSND1, VCL, BTAF1, TCTN3, PI4K2A, SLC25A28, ENSG00000260475, PDCD11, ATP5MK, SFR1,
SHOC2, BBIP1, CCDC186, MIR2110, PDZD8, RPLP2, STK33, EIF4G2, LOC101928053, TEAD1, LDHA, TMEM86A, FANCF, PEX16, FAM111A, FAM111A-DT, LOC100422399, CCDC86, AP000777.2, BEST1, TUT1, ENSG00000255508, B3GAT3, GANAB, STX5,
STX5-DT, TEX54, SF1, ENSG00000269038, SYVN1, RBM14, RBM14-RBM4, RBM4, SPTBN2, POLD4, AP003419.2, RNF169, SPCS2, XRRA1, NDUFC2, NDUFC2-KCTD14, TMEM126A, CCDC89, SESN3, ENSG00000245552, CCDC82, JRKL, PCSK7, RNF214, HYOU1,
HMBS, TBCEL, TMEM218, ENSG00000289631, DCP1B, AC005342.1, ITFG2-AS1, NCAPD2, MRPL51, ZNF384, ENSG00000289303, COPS7A, AC125494.3, ENSG00000288814, LRRC23, C12orf57, RNU7-1, AMN1, AMN1-AS1, CCDC184, KANSL2, TFCP2, SPRYD3, PCBP2, HNRNPA1,
ENSG00000289154, RAB5B, ESYT1, MYL6, MYL6B-AS1, DTX3, CDK4, GIHCG, CAPS2, DUSP6, TMPO, TMPO-AS1, TXNRD1, CRY1, AC078929.1, FICD, LINC01498, USP30, MVK, MMAB, GLTP, AC007834.1, TBX3, SPRING1, RNFT2,
CIT, RPLP0, PXN-AS1, POP5, MLEC, RHOF, CFAP251, MLXIP, MTRFR, CDK2AP1, KMT5A, AC131212.1, CCNA1, CDADC1, ENSG00000288743, ATP7B, ALG11, CKAP2, CKAP2-DT, RPL21P109, BORA, MZT1, KLF5, DNAJC3, DNAJC3-DT,
TPP2, PNP, DAD1, PRMT5, PRMT5-DT, NGDN, EMC9, GMPR2, NEDD8, NEDD8-MDP1, SOCS4, WDHD1, PSMA3, ZFYVE26, ZFP36L1, DCAF5, SIPA1L1, DPF3, ALDH6A1, LIN52, NPC2, ISCA2, EIF2B2, TMED10, AL691403.2,
ANGEL1, CIPC, ENSG00000259164, AC008056.1, ENSG00000287663, GLRX5, SNHG10, WARS1, WDR25, MOK, BTBD6, BRF1, CRIP2, BMF, CCDC32, TRIM69, GALK2, COPS2, ENSG00000259467, ENSG00000287500, DNAAF4, DNAAF4-CCPG1, LINC03065, MAP2K1, PPCDC,
ZFAND6, WHAMM, AEN, SPATA41, LINS1, CRAMP1, IFT140, MAPK8IP3, TRAF7, SNHG19, PGP, ZNF263, NAA60, NDE1, COQ7, COQ7-DT, CCP110, ERI2, LYRM1, DCUN1D3, METTL9, CDR2, CDR2-DT, COG7, LOC124903667,
KATNIP, GTF3C1, ATXN2L, AC145285.6, LOC112694756, ZNF768, ENSG00000278922, FBRS, PHKG2, SHCBP1, CFAP20, ENSG00000260927, ENSG00000265690, NQO1, NQO1-DT, TMEM170A, ENSG00000261717, ENSG00000291051, MTHFSD, FLJ30679, ENSG00000260498, MVD, SNAI3-AS1, RNF166, CTU2,
GLOD4, MRM3, PITPNA, SLC43A2, MNT, ZNF594, ZNF594-DT, MED31, C17orf100, ENSG00000288748, ENSG00000288929, MIR4521, BORCS6, COPS3, WSB1, MIR4522, TNFAIP1, IFT20, CPD, AP2B1, CWC25, MIR4727, EIF1, BRCA1, NBR2,
TMEM101, ACBD4, ENSG00000233483, ENSG00000267278, KPNB1, KPNB1-DT, PNPO, ENSG00000234494, NFE2L1, FAM117A, KAT7, PDK2, SPAG9, VEZF1, ENSG00000280233, PPM1E, PRR11, SKA2, GDPD1, DHX40, SNORD104, SNHG25, SNORA50C, ENSG00000281311, CEP112,
WIPI1, PRKAR1A, FDXR, UBALD2, USP36, HGS, ARL16, FOXK2, THOC1, ENSG00000263884, LPIN2, CHMP1B, TXNL1, KDSR, KDSR-DT, ADNP2, GPX4, APC2, PLEKHJ1, SF3A2, MIR6789, DOHH, AC011498.1, KDM4B, PEX11G,
ZNF266, ENSG00000287275, PIN1, PIN1-DT, CDC37, MIR1181, PRKCSH, ODAD3, ECSIT, ZNF627, ZNF433, ZNF433-AS1, GET3, RAD23A, AC011446.3, RFX1, AC022098.4, ASF1B, ADGRL1-AS1, GIPC1, AKAP8, AC005785.1, GTPBP3, CCDC124, PIK3R2,
ENSG00000268173, ENSG00000269145, KXD1, ZNF253, ZNF43, AC008798.2, LSR, PROSER3, SARS2, MRPS12, SERTAD3, BLVRB, SPTBN4, TOMM40, ENSG00000267282, APOC1, OPA3, QPCTL, SNRPD2, ENSG00000267395, DMWD, NAPA, AC011466.1, CYTH2, LOC105372430,
GYS1, RUVBL2, PRMT1, NR1H2, JOSD2, ENSG00000268889, CNOT3, AC010327.5, AC010327.7, UBE2S, ENSG00000279063, ZNF581, ZSCAN5A-AS1, ZNF8-ERVK3-1, ZNF8-DT, ZNF8, GRHL1, LOC105373422, MSGN1, LINC01376, MIR4757, WDR35, WDR35-DT, LCLAT1, PPM1B,
ENSG00000273106, ENSG00000285542, SIX3, SIX3-AS1, CALM2, ENSG00000273269, MSH2, CIMIP6, CFAP36, XPO1, LOC107985767, ENSG00000289855, COMMD1, ADD2, PAIP2B, RNF181, ENSG00000288858, IMMT, AC009309.1, NEURL3, LMAN2L, NR4A2, UPP2, ACVR1, PKP4,
CCDC148, PSMD14, PSMD14-DT, PHOSPHO2, CFAP210, ENSG00000213160, ENSG00000288958, DLX2, DLX2-DT, RBM45, SLC39A10, ALS2, FAM117B, TTLL4, ANKZF1, ATG9A, ASB1, NDUFA10, ANKMY1, DUSP28, PPP1R7, PASK, HDLBP, PCNA, CDS2,
MKKS, SLX4IP, XRN2, AL117332.1, AL035420.1, AL035420.3, RAB5IF, SRSF6, ENSG00000288000, ZNF335, NCOA5, NCOA3, CSE1L, CSE1L-DT, PEDS1-UBE2V1, PEDS1, PTPN1, PARD6B, TSHZ2, RUNX1-AS1, ENSG00000205622, TRMT2A, RANBP1, CRKL, XBP1,
Z93930.2, TXN2, SSTR3, ANKRD54, MIR658, L3MBTL2, TOB2, ENSG00000289841, POLR3H, CCDC134, ENSG00000251322, TRNT1, SETD5, THUMPD3-AS1, FANCD2, ENSG00000291078, SEC13, DPH3, OXNAD1, STT3B, ENSG00000288926, OXSR1, SLC25A38, AC104850.2, ULK4,
SS18L2, KIAA1143, KIF15, TREX1, WDR6, RHOA, TCTA, ENSG00000290318, NICN1, ENSG00000283189, GMPPB, IP6K1, RPP14, HTD2, ARL13B, PROS1, ZBTB11, ZBTB11-AS1, CBLB, ENSG00000288848, ZBTB20, AC026341.1, ENSG00000288896, ACAD9, ACAD9-DT,
CPNE4, UBA5, ACAD11, SLC35G2, NCK1, NCK1-DT, SLC25A36, ZBBX, MFN1, FAM131A, MAP3K13, SENP2, DNAJB11, TBCCD1, GMNC, HES1, ENSG00000289385, NCBP2, NCBP2AS2, DRC9, RPL35A, LMLN, ATP5ME, MYL5, NSD2,
STX18, STX18-AS1, KIAA0232, PACRGL, ENSG00000205794, ATP10D, ENSG00000286294, DCUN1D4, SRD5A3-AS1, TMEM165, AASDH, ENSG00000269921, FAM47E, FAM47E-STBD1, CFAP299, SEC31A, THAP9, THAP9-AS1, AFF1, SMARCAD1, SMARCAD1-DT, INTS12, CYP2U1-AS1, ZGRF1, LARP7,
SEC24D, BBS12, ENSG00000224786, ELMOD2, NOAZFP, ARFIP1, TIGD4, MAP9, ICE1, ICE1-DT, DNAH5, GOLPH3, MTMR12, SPEF2, NADK2, HMGCS1, CCNB1, AC010273.2, BDP1, MRPS27, ARSB, FAM174A, FAM174A-DT, MAN2A1, ENSG00000271849,
SLC25A46, MCC, YTHDC2, SEMA6A, SRFBP1, MARCHF3, LYRM7, C5orf15, GNPDA1, CD74, ATOX1, CNOT8, MAT2B, HNRNPAB, ENSG00000289390, TMEM170B, RNU6-1114P, FAM8A1, ENSG00000286885, LNC-LBCS, E2F3, ENSG00000289981, H4C2, H4C5, H4C8,
ENSG00000289447, H2BC12, MIR3143, H2AC12, ZNF184, AL021918.5, ZNF165, AL121944.1, HLA-F-AS1, ENSG00000227758, ENSG00000273340, HLA-A, ENSG00000227766, PRR3, GNL1, MRPS18B, PPP1R10, HLA-B, ENSG00000228432, AL671883.3, WHR1, DXO, HLA-DRB1, TAP1, KIFC1,
CUTA, LEMD2, SRSF3, CMTR1, TDRG1, LINC00951, TBCC, PGK2, LOC101927020, PTP4A1, AL135905.1, LOC128125822, ADGRB3, ENSG00000230910, LOC127898563, HMGN3, TENT5A, CASP8AP2, ATG5, ENSG00000287044, TUBE1, FAM229B, RSPH4A, HINT3, MTFR2,
HECA, PEX3, ADAT2, SF3B5, PPIL4, DYNLT1, LINC03014, LINC03015, DNAAF5, PRKAR1B, GNA12, SNX13, ENSG00000279048, TRA2A, MATCAP2, STARD3NL, OGDH, PURB, AC004854.2, NACAD, SEPTIN7P2, ENSG00000291208, C7orf57, ZNF138, ENSG00000291153,
PMS2P4, POM121, AC211476.2, VPS37D, RFC2, POR, MIR4651, TMEM120A, TMEM243, BET1, GNB2, AP1S1, DLD, DOCK4, ZNF277, SAMTOR, ING3, GCC1, CALU, SMKR1, CEP41, AGBL3, UBN2, PDIA4, ZNF775,
ESYT2, TNKS, AC019270.1, DMTN, NUDT18, SLC25A37, FBXO16, AC087623.3, PDE7A, ENSG00000272192, TERF1, VIRMA, VIRMA-DT, NDUFAF6, TP53INP1, TSPYL5, ENSG00000253669, ENSG00000289653, EIF3E, EMC2, EIF3H, NDUFB9, TATDN1, SQLE, SQLE-DT,
PUM3, ENSG00000289552, ERMP1, RANBP6, KDM4C, CCDC171, SAXO1, RRAGA, APTX, UBAP1, NUDT2, KIF24, DCTN3, DNAJB5, DNAJB5-DT, CLTA, GNE, ZFAND5, ENSG00000288865, OSTF1, TSTD2, NCBP1, RNF20, PGAP4, ELP1,
ABITRAM, AL138895.1, RBM18, MRRF, GOLGA2, SWI5, ODF2, NUP214, AK8, SPACA9, RNU6ATAC, NRARP, ASB9, CXorf58, APOO, MID1IP1, AF241728.2, RP2, FTSJ1, AC231533.1, PHF8, VCF2, LAS1L, PHKA1, APOOL,
RADX, PAK3, IL13RA2, NSDHL, CETN2, EMD, ATP6AP1, ATP6AP1-DT, LINC01409, ENSG00000291215, SDF4, B3GALT6, AURKAIP1, CCNL2, MRPL20-AS1, SSU72, SSU72-AS1, GNB1, KCNAB2, NPHP4, ENSG00000238290, ENO1, ENO1-AS1, SLC25A33, UBE4B,
PGD, MFN2, AL096840.2, VPS13D, DNAJC16, DDI2, CPLANE2, UBR4, EMC1-AS1, ECE1, LUZP1, ENSG00000289014, HNRNPR, STPG1, RCAN3, RHCE, MACO1, DHDDS, HMGN2, AL512408.1, NUDC, TMEM222, FAM76A, AL020997.5, MECR,
PEF1, ENSG00000235790, AC114488.3, AL354919.2, TXLNA, RNF19B, SFPQ, PSMB2, CLSPN, AGO1, INPP5B, UTP11, RRAGC, RRAGC-DT, AKIRIN1, TRIT1, NFYC, RIMKLA, ENSG00000288955, MED8, SZT2, DMAP1, KIF2C, RPS8, SNORD46,
AL592166.1, SNORD55, DYNLT4, ENSG00000290041, ZSWIM5, GPBP1L1, TMEM69, MAST2, RAD54L, TTC39A, TTC39A-AS1, KTI12, AL445685.1, ENSG00000285839, PARS2, USP1, ITGB3BP, EFCAB7, CTH, RABGGTB, SNORD45C, SSX2IP, BCL10, ENSG00000223653, ODF2L,
LMO4, PKN2-AS1, PKN2, MTF2, ABCD3, AC118469.2, CNN3, TRMT13, SASS6, CDC14A, AL356488.2, SCARNA2, PSRC1, TRIM33, ENSG00000233730, CD58, MAN1A2, WARS2, WARS2-AS1, PHGDH, SEC22B, RNVU1-2A, H2AC20, H2BC21, RPRD2,
FALEC, ARNT, CDC42SE1, PSMD4, ZNF687, ZNF687-AS1, POGZ, CHTOP, ENSG00000271853, AL162258.2, CREB3L4, AL592078.1, PMVK, AL451085.1, PBXIP1, PYGO2, ENSG00000271380, SLC50A1, GBA1, DAP3, YY1AP1, ENSG00000289593, SDHC, ENSG00000289141, Metazoa_SRP,
AL356441.1, MGST3, TIPRL, CACYBP, LOC105371622, RO60, UCHL5, CDC73, ASPM, PPP1R12B, ELK4, CD55, C1orf74, HHAT, NEK2, NEK2-DT, DTL, INTS7, PPP2R5A, LINC02608, MIA3, LBR, SRP9, SDE2, ENSG00000289341,
ENSG00000270598, ZNF678, ARF1, C1orf35, MRPL55, H2AC25, H2BC26, LINC01132, TBCE, LOC124904559, GPR137B, AL133390.1, PGBD2, LARP4B, AKR1E2, RN7SL445P, ENSG00000242147, DHTKD1, SEC61A2, PRPF18, DCLRE1C, ACBD7, MIR1915, ENKUR, THNSL1,
MTPAP, ZNF438, KIF5B, NCOA4, IPMK, JMJD1C, ENSG00000228065, DDX21, ECD, FAM149B1, ADK, KAT6B, LINC00856, SHLD2, GLUD1, KIF20B, AL157400.3, PPP1R3C, KIF11, TBC1D12, CCNJ, RRP12, AL355490.2, ZFYVE27, GOLGA7B,
GOLGA7B-DT, ENTPD7, AL133353.1, BLOC1S2, NOLC1, ELOVL3, NFKB2, CNNM2, LOC107984265, GSTO2, MIR4482, SMC3, CACUL1, OAT, ABRAXAS2, PPP2R2D, INPP5A, ENSG00000224758, ADGRA1, PTDSS2, BRSK2, CARS1, AC108448.3, NUP98, PGAP2,
RRM1, FHIP1B, CNGA4, RRP8, ILK, AC091564.2, ENSG00000289518, RNF141, IRAG1-AS1, CTR9, FAR1, ENSG00000254791, HPS5, GTF2H1, PRMT3, LGR4, KIF18A, METTL15, DNAJC24, DCDC1, TCP11L1, NAT10, ABTB2, PRDM11, CRY2,
DDB2, SLC39A13, SLC39A13-AS1, SELENOH, ENSG00000254732, NXF1, NAA40, ESRRA, PRDX5, TRMT112, PPP2R5B, TM7SF2, AP003068.1, ZNHIT2, AP003068.3, ENSG00000278952, NEAT1, ENSG00000278050, ENSG00000278144, ENSG00000289883, PCNX3, CFL1, SF3B2, CNIH2, ENSG00000245156,
YIF1A, RIN1, BRMS1, DPP3, ENSG00000255517, CCS, CCDC87, PC, ANKRD13D, AP001885.2, RPS6KB2, TMEM134, AIP, NDUFV1, NDUFV1-DT, NDUFS8, GLTC1, KMT5B, C11orf24, LOC105369363, IGHMBP2, MRPL21, LINC02747, DHCR7, DHCR7-DT,
ANAPC15, STARD10, ATG16L2, ENSG00000285693, ARRB1, UVRAG, ENSG00000255507, EMSY, EMSY-DT, PAK1, USP35, KCTD21, PRCP, DDIAS, CEP126, DYNC2H1, C11orf65, DDX10, BTG4, HOATZ, PTS, LINC02763, SIDT2, MPZL3, SC5D,
JAM3, VPS26B, NCAPD3, ITFG2, ENSG00000258325, VAMP1, ING4, AC125494.1, MLF2, ENSG00000111671, RPL13P5, PTPN6, LPCAT3, CLSTN3, PHC1, AC006581.2, MAGOHB, CREBL2, LINC01559, RECQL, GOLT1B, LMNTD1, TM7SF3, DENND5B, PRKAG1,
LMBR1L, ENSG00000258017, TUBA1C, ENSG00000258101, TMBIM6, NCKAP5L, BCDIN3D-AS1, RACGAP1, SLC4A8, SLC4A8-AS1, MYG1, MYG1-AS1, AAAS, TARBP2, AC023509.3, ATP5MC2, HOXC10, ENSG00000251151, ENSG00000273049, AC034102.6, RNF41, COQ10A, PAN2, STAT2, SPRYD4,
DDIT3, LOC128125814, RXYLT1, RPS26P45, RAB3IP, PHLDA1, ENSG00000257839, METTL25, CCDC59, AC091214.1, EEA1, ENSG00000257512, CEP83, CEP83-DT, SNRPF, SNRPF-DT, SCYL2, DEPDC4, WASHC3, NFYB, ISCU, UNG, AC007637.1, FAM222A, C12orf76,
MAPKAPK5, MAPKAPK5-AS1, ENSG00000292259, DDX54, RITA1, AC079384.2, TRIAP1, GATC, C12orf43, ENSG00000286586, VPS37B, OGFOD2, ABCB9, ENSG00000256028, MPHOSPH9, RILPL2, GTF2H3, EIF2B1, LINC00939, LINC02826, EP400P1, NOC4L, DDX51, ENSG00000279135, XPO4,
MIPEPP3, LOC101928764, MICU2, CPAP, PAN3, ENSG00000261485, SLC7A1, RFC3, CCDC169, CCDC169-SOHLH2, TRPC4, ENSG00000287477, ESD, SUCLA2, NUDT15, RB1, RB1-DT, RNASEH2B, ENSG00000233672, DHRS12, ENSG00000231856, MRPS31P5, VPS36, TDRD3, AL353660.1,
MYCBP2, LOC127898562, AL160159.1, UGGT2, UBAC2, UBAC2-AS1, ENSG00000280734, TMTC4, ENSG00000289594, ERCC5, PRECSIT, F10, PIP4P1, PSMB5, BCL2L2, JPH4, DHRS2, IPO4, AL136295.17, TM9SF1, ENSG00000288820, CHMP4A, ENSG00000254692, MDP1, ENSG00000260669,
DHRS1, NOP9, NFATC4, KHNYN, CBLN3, NOVA1, NOVA1-DT, NPAS3, BAZ1A-AS1, BAZ1A, ENSG00000151327, PPP2R3C, PRORP, ENSG00000258790, NKX2-1, ENSG00000257520, RN7SL2, AL627171.1, ENSG00000282885, MAP4K5, ATL1, GMFB, MAPK1IP1L, DAAM1, PCNX4,
PCNX4-DT, PPM1A, SIX1, MNAT1, PPP2R5E, ENSG00000261242, WDR89, LOC105370532, ATP6V1D, EIF2S1, ARG2, RDH11, COX16, AC004817.5, DCAF4, BBOF1, ENTPD5, IFT43, POMT2, GSTZ1, TMED8, SAMD15, ENSG00000258380, EFCAB11, ENSG00000259053,
ENSG00000275198, CALM1, PPP4R3A, ATXN3, LGMN, LYSET, MOAP1, ENSG00000259066, UNC79, AK7, CYP46A1, EML1, PPP2R5C, ANKRD9, EIF5, ENSG00000291313, ENSG00000279140, TEDC1, FMN1, LOC105370759, KATNBL1, TSLIG3B, ENSG00000279537, DISP2, ENSG00000289148,
IVD, BAHD1, RMDN3, VPS18, EXD1, CHP1, UBR1, TUBGCP4, ZSCAN29, TP53BP1, MAP1A, ELL3, SERF2, SPG11, SHC4, EID1, DTWD1, FAM227B, USP8, SPPL2A, MAPK6, MAPK6-DT, AC023906.3, RSL24D1, CCPG1,
PIERCE2, MINDY2, MINDY2-DT, BNIP2, CSNK1G1, PCLAF, ENSG00000259316, TRIP4, C15orf61, IQCH-AS1, KIF23, KIF23-AS1, UACA, CELF6, AC090826.2, CLK3, AC100835.1, ULK3, AC105137.2, FBXO22, ISL2, SKIC8, AC090607.5, RPS17, ENSG00000278013,
ENSG00000284803, SH3GL3, ZSCAN2, ENSG00000286505, ISG20, ABHD2, AC013565.3, BLM, CRTC3-AS1, AC106028.2, AC106028.4, NR2F2, ADAMTS17, ASB7, TARS3, POLR3K, SNRNP25, MCRIP2, TSR3, GNPTG, UQCC4, CLCN7, TELO2, JPT2, MIR3177,
TBL3, ENSG00000277602, GFER, NTHL1, TSC2, SNORD60, ENSG00000281010, CEMP1, MIR3178, SRRM2, SRRM2-AS1, FLYWCH2, LOC124903629, ZNF597, IFT38, DNAJA3, HMOX2, NMRAL1, CDIP1, DNAAF8, ANKS3, ZNF500, GRIN2A, TXNDC11, ENSG00000262420,
ZC3H7A, AC010654.1, PARN, ARL6IP1, ENSG00000260342, GDE1, VPS35L, UBFD1, EARS2, RBBP6, LINC01567, TNRC6A, AC133552.5, LCMT1, LCMT1-AS1, NSMCE1, NSMCE1-DT, SH2B1, TUFM, ALDOA, ZNF48, ZNF688, AC002310.2, ZNF785, AC093249.2,
ZNF629, ORAI3, ENSG00000261487, ZNF668, ZNF646, CYLD, CYLD-AS1, MIR3181, MT2A, HERPUD1, RSPRY1, PSME3IP1, ARL2BP, ADGRG1, CNOT1, DYNC1LI2, DYNC1LI2-DT, MATCAP1, CARMIL2, ACD, PARD6A, SLC12A4, AC020978.4, PLA2G15, VPS4A,
NIP7, COG8, CYB5B, MTSS2, ENSG00000260156, AP1G1, ATXN1L, AC099508.1, ADAT1, MAF, C16orf46, ENSG00000245059, GCSH, ENSG00000260643, ENSG00000284512, HSDL1, DNAAF1, MEAK7, ZDHHC7, ZC3H18, ENSG00000289151, CYBA, ENSG00000197912, VPS9D1, ZNF276,
FANCA, SPIRE2, PRDM7, PAFAH1B1, ENSG00000272911, CTNS, SHPK, ENSG00000262304, ZZEF1, CYB5D2, NUP88, RPAIN, DERL2, MIS12, TXNDC17, KIAA0753, LOC122526780, ELP5, CTDNEP1, NEURL4, EIF4A1, ENSG00000264772, FXR2, WRAP53, TP53,
DNAH2, KDM6B, CNTROB, TRAPPC1, DNAH9, DRC3, TOM1L2, USP22, DHRS7B, MAP2K3, AC010761.2, FBXL20, AC005288.1, CDC6, TOP2A, PTGES3L-AARSD1, RUNDC1, PTGES3L, RPL27, RND2, NBR1, ENSG00000267002, ARL4D, DHX8, TMUB2,
ASB16-AS1, UBTF, AC003102.1, ENSG00000288877, RUNDC3A, GRN, MEIOC, PLCD3, WNT9B, ENSG00000263798, CDK5RAP3, NFE2L1-DT, SNX11, ATP5MC1, UBE2Z, SNF8, ENSG00000289021, LRRC59, NME1-NME2, NME1, MMD, PCTP, DGKE, C17orf67, MRPS23,
MTMR4, ENSG00000289147, USP32, LINC02875, DCAF7, ENSG00000288894, MAP3K3, STRADA, SMARCD2, BPTF, KPNA2, SOX9, SOX9-AS1, ENSG00000227036, SLC39A11, CDC42EP4, SLC25A19, TMEM94, ERLN, H3-3B, JMJD6, METTL23, TK1, AFMID, CCDC40,
ENDOV, RNF213-AS1, AC120024.1, CEP131, RENO1, AC132872.1, LINC01970, NARF, NARF-AS2, NDC80, METTL4, ENSG00000177337, SEH1L, RNMT, MIMS1, ZNF397, RPRD1A, ELP2, SLC39A6, ENSG00000288917, KATNAL2, SMAD2, LINC01630, WDR7, ZCCHC2,
CNDP2, POLRMT, TMEM259, RNU6-2, STK11, REEP6, PCSK4, UQCR11, ENSG00000267059, AP3D1, ZNF556, ENSG00000288906, DAPK3, MPND, UBXN6, HDGFL2, DUS3L, KHSRP, PRR36, RAB11B, MIR4999, RAB11B-AS1, PPAN, PPAN-P2RY11, MRPL4,
ILF3-DT, YIPF2, TIMM29, ENSG00000289985, ZNF491, AC008543.5, ZNF44, ZNF442, ZSWIM4, DCAF15, PALM3, DNAJB1, RAB8A, BABAM1, ENSG00000269307, DDA1, ANO8, RAB3A, AC005759.1, JUND, MIR3188, COPE, DDX49, ATP13A1, ZNF626,
ENSG00000269110, ZNF714, ZNF493, ANKRD27, RGS9BP, CEP89, FAAP24, CEBPG, DMKN, IGFLR1, U2AF1L4, ENSG00000188223, PSENEN, ENSG00000267120, TBCB, POLR2I, ZNF529, ZNF529-AS1, ZNF875, ZNF527, PSMD8, ECH1, PAK4, GMFG, SAMD4B,
AC011445.2, PAF1, MED29, DMAC2, RELB, PPP1R37, ENSG00000267348, NKPD1, VASP, EML2, PPP5C, PNMA8A, CALM3, PPP5D1P, SPHK2, RPL18, SCAF1, AP2A1, IL4I1, ATF5, NUP62, VRK3, ZNF473, MBOAT7, TSEN34,
RPS9, NAT14, SBK2, AC006116.9, ZNF542P, ZNF470, ZNF470-DT, ZNF543, ZNF304, AC005261.2, ZNF547, TRAPPC2B, ENSG00000268133, ZNF497, ENSG00000268230, ENSG00000269054, ZNF837, ZNF324B, MZF1, RPL23AP79, TRAPPC12, ENSG00000289136, ENSG00000289033, ODC1, ENSG00000257135,
DDX1, RHOB, ENSG00000290108, HS1BP3, SF3B6, FAM228B, SELENOI, ADGRF3, DRC1, CENPA, SLC5A6, ATRAID, PPM1G, NRBP1, IFT172, BABAM2, RBKS, PPP1CB, LOC100505774, TRMT61B, WDR43, ENSG00000119812, STRN, SRSF7, GEMIN6,
ZFP36L2, LINC01126, SIX2, EPCAM, ENSG00000234690, MSH6, FBXO11, LOC100506235, SPTBN1, RTN4, PNPT1, VRK2, AC068193.1, SANBR, RAB1A, NFU1, PCYOX1, MCEE, MPHOSPH10, EMX1, ALMS1, ENSG00000285068, DUSP11, INO80B, INO80B-WBP1,
WBP1, MRPL53, AUP1, HTRA2, LOXL3, DOK1, HK2, HK2-DT, SUCLG1, ENSG00000289076, MAT2A, PARTICL, GGCX, VAMP8, VAMP5, CHMP3, EIF2AK3, ANKRD39, TXNDC9, REV1, MAP4K4, GCC2, CCDC138, TMEM87B, AC093675.1,
ZC3H6, CHCHD5, DDX18, RALB, CLASP1, NIFK-AS1, AC012508.1, AC012508.2, LOC105373604, IWS1, SFT2D3, AMMECR1L, SAP130, PTPN18, UBXN4, CACNB4, ENSG00000283228, ARL6IP6, PRPF40A, UPP2-IT1, TANK, ENSG00000224467, B3GALT1, AC073050.1, ITGA6,
CHN1, NFE2L2, AC079305.1, CHROMR, NABP1, ENSG00000288900, DNAH7, COQ10B, HSPE1, HSPD1, HSPE1-MOB4, MOB4, TYW5, MAIP1, SGO2, NDUFB3, HYCC2, CREB1, ENSG00000223725, CPS1, LANCL1, MIR6809, CATIP, CYP27A1, ZFAND2B,
ACSL3, MRPL44, NUCLEOLIN, LINC00471, PTMA, COPS7B, ATG16L1, RAB17, RAB17-DT, HES6, PER2, SEPTIN2, FARP2, ATG4B, THAP4, DTYMK, ING5, D2HGDH, AC114730.1, NRSN2, PSMF1, AL110114.1, FKBP1A, ENSG00000274322, MIR6869,
STK35, ENSG00000226644, ENSG00000286022, AL121899.4, SNRPB, ITPA, ENSG00000289494, ADISSP, MAVS, LOC102606466, AL133331.1, TASP1, DSTN, SNX5, MGME1, KAT14, PET117, ZNF133, DZANK1, POLR3F, DTD1, NAA20, ID1, ENSG00000289875, BCL2L1,
TTLL9, XKR7, E2F1, PXMP4, AHCY, SPAG4, SCAND1, BLCAP, TOP1, IFT52, Z98752.4, SERINC3, SYS1, SYS1-DBNDD2, PIGT, UBE2C, ARFGEF2, SPATA2, AURKA, CSTF1, RTF2, RAE1, STX16, STX16-NPEPL1, SS18L1,
MTG2, ENSG00000289537, ENSG00000130703, ADRM1, RPS21, RPS21-DT, TCFL5, DIDO1, GID8, SLC17A9, GMEB2, MHENCR, MIS18A, CFAP298, CFAP298-TCP10L, PAXBP1, EPCIP-AS1, LOC124900470, ENSG00000224427, TTC3, PIGP, DYRK1A, AP001437.1, AP001437.2, ETS2,
HMGN1, SH3BGR, RIPK4, ENSG00000289513, RRP1, SUMO3, PRMT2, MICAL3, ENSG00000260924, ENSG00000289481, UFD1, CDC45, THAP7, THAP7-AS1, P2RX6, ENSG00000284130, LOC107985532, MIR301B, ENSG00000284630, IGLVI-42, ZNF280B, ZNF70, KIAA1671, RHBDD3, EWSR1,
SF3A1, CCDC157, MORC2, TUG1, AL008719.1, LARGE1, EIF3D, MIR4534, MRTFA, DESI1, XRCC6, SREBF2, NAGA, Z99716.2, SMDT1, THUMPD3, AC026191.1, EMC3, ENSG00000291224, BRK1, ATP2B2, TSEN2, RPL32, SNORA7A, IQSEC1,
HDAC11, HDAC11-AS1, SLC6A6, CCDC174, ANKRD28, AC090948.2, NR1D2, NKIRAS1, AZI2, ZCWPW2, ENSG00000283563, LINC01985, CTDSPL, ITGA9-AS1, ENSG00000290076, XYLB, SEC22C, ENSG00000289558, SACM1L, ENSG00000230530, LZTFL1, AC099782.2, KIF9, KLHL18, DHX30,
MAP4, NME6, ENSG00000289043, PRKAR2A, PRKAR2A-AS1, NDUFAF3, DALRD3, MIR191, USP19, CDHR4, IFRD2, HYAL3, NAA80, TUSC2, RASSF1, RASSF1-AS1, MANF, ENSG00000288988, RBM15B, ABHD14B, ABHD14A-ACY1, ABHD14A, ENSG00000272762, GLYCTK, CFAP20DC,
ENSG00000243295, RPL10AP6, PSMD6, TMF1, FOXP1, CGGBP1, C3orf38, TBC1D23, AC129803.1, PCNP, USF3, ATP6V1A, NAA50, TMEM39A, EAF2, IQCB1, FAM162A, WDR5B, WDR5B-DT, TPRA1, ISY1, ISY1-RAB43, ENSG00000288996, HMCES, AC137695.3,
MBD4, IFT122, TMEM108, CDV3, SRPRB, AC080128.2, TFDP2, GYG1, COMMD2, ENSG00000289086, TSC22D2, SERP1, EIF2A, SIAH2, ENSG00000289005, DHX36, CCNL1, PDCD10, SERPINI1, GOLIM4, AC069243.1, PHC3, SKIL, TBL1XR1, USP13,
SOX2, ENSG00000289435, MCCC1, SNHG33, IL1RAP, LSG1, ACAP2, UBXN7, RNF168, RUBCN, TMEM175, GAK, MAEA, NELFA, GRPEL1, ACOX3, TRMT44, NKX3-2, BOD1L1, MIR5091, AC108063.1, LAP3, RBPJ, WDR19, ENSG00000249207,
LIAS, RPL9, NSUN7, ENSG00000287182, GABRB1, NFXL1, CHIC2, ENSG00000287534, CEP135, EXOC1-AS1, YTHDC1, ANKRD17, RCHY1, THAP6, CCNI, ENSG00000289496, ARHGAP24, NUDT9, STPG2, MANBA, UBE2D3, CISD2, SLC9B1, CENPE, CYP2U1,
HADH, OSTC, GAR1, GAR1-DT, GTF2IP12, ENSG00000291203, EXOSC9, BBS7, BBS7-DT, INTU, PLK4, LARP1B, SCOC, ENSG00000196951, ANAPC10, ABCE1, ENSG00000285713, OTUD4, ENSG00000288998, TMEM184C, ENSG00000251298, NR3C2, TRIM2, PDGFC, ENSG00000250622
